developmental and epileptic encephalopathy 32
Xenopus laevis, Alliance of Genome Resources disease annotations

A developmental and epileptic encephalopathy characterized by seizure onset between 5 and 17 months of age resulting in residual neurologic deficits; in some patients seizures may remit or respond to drug treatment, and that has material basis in heterozygous mutation in the KCNA2 gene on chromosome 1p13.

Identifier: DOID:0080416
Synonyms: DEE32; early infantile epileptic encephalopathy 32; EIEE32; KCNA2-related condition; KCNA2-related disorder
Parent terms: is a early infantile epileptic encephalopathy; is a autosomal dominant disease; is a developmental and epileptic encephalopathy
Evidence codes: IEA electronic annotation

Associated genes (2):
- kcna2.S (potassium channel, voltage gated shaker related subfamily A, member 2 S homeolog): implicated via orthology, IEA based on KCNA2 (Hsa)
- kcna2.L (potassium channel, voltage gated shaker related subfamily A, member 2 L homeolog): implicated via orthology, IEA based on KCNA2 (Hsa)
